Organism: Candidozyma auris
Source: Gene Ontology annotations
Aspect: biological process
Evidence codes: IEA electronic annotation

Genes annotated directly (1):
- B9J08_000970: acts upstream of or within, IEA

Further genes annotated to more specific terms (3):
B9J08_002611, B9J08_002838, ELM1

GO term: establishment of cell polarity
The specification and formation of anisotropic intracellular organization or cell growth patterns.
Identifier: GO:0030010
Synonyms: cell polarization
Parent terms: is a establishment or maintenance of cell polarity
Child terms with annotated genes: establishment of bipolar cell polarity (3)
